Compound: epalrestat
Species: Homo sapiens
Database: DSigDB
Evidence: PubChem bioassay activity

Targets (3):
- SLC5A7 (solute carrier family 5 member 7): IC50 6.47758 uM; IC50 9.44941 uM
- VDR (vitamin D receptor): Potency 44.6684 uM
- MAPT (microtubule associated protein tau): Potency 7.9433 uM
